# Tbl1x (transducin beta like 1 X-linked) (part 2 of 3)

Organism: Mus musculus
Source: TFLink, small- and large-scale evidence

Targets, continued:
Gm5113, Gm527, Gm5444, Gm5447, Gm5464, Gm5468, Gm5475, Gm5617, Gm6658, Gm7008, Gm8369, Gm9776, Gm9837, Gm9903, Gm9925, Gm9945, Gm9955, Gm9958, Gmcl1, Gmeb1, Gmeb2, Gmfb, Gmnn, Gmppa, Gmppb,
Gmpr, Gmpr2, Gna11, Gnai2, Gnai3, Gnao1, Gnaq, Gnas, Gnaz, Gnb1, Gnb1l, Gnb2, Gnb4, Gne, Gng10, Gng12, Gng3, Gng4, Gng7, Gnl1, Gnl2, Gnl3, Gnpat, Gnpda2, Gnpnat1,
Gnptab, Gnptg, Golga1, Golga2, Golga4, Golga5, Golga7, Golga7b, Golgb1, Golim4, Golm2, Golph3l, Golt1b, Gon4l, Gon7, Gopc, Gorab, Gorasp1, Gorasp2, Gosr1, Gosr2, Got1, Gpaa1, Gpam, Gpank1,
Gpat3, Gpat4, Gpatch1, Gpatch11, Gpatch2, Gpatch2l, Gpatch8, Gpbp1, Gpbp1l1, Gpc1, Gpc2, Gpc4, Gpc5, Gpc6, Gpcpd1, Gpd1l, Gpd2, Gphn, Gpi1, Gpkow, Gpm6b, Gpn2, Gpn3, Gpr107, Gpr108,
Gpr12, Gpr137, Gpr137c, Gpr139, Gpr141b, Gpr146, Gpr149, Gpr151, Gpr153, Gpr155, Gpr158, Gpr162, Gpr173, Gpr176, Gpr180, Gpr19, Gpr22, Gpr26, Gpr3, Gpr37, Gpr45, Gpr75, Gpr85, Gpr88, Gprasp1,
Gprc5b, Gprin1, Gprin3, Gps1, Gps2, Gpsm2, Gpt2, Gpx8, Gramd1a, Gramd1b, Gramd2a, Gramd2b, Gramd4, Grb2, Grcc10, Greb1l, Gria1, Gria2, Grid1, Grid2, Grik2, Grik4, Grin1, Grin2b, Grin3a,
Grip1, Gripap1, Grk2, Grk3, Grk4, Grk5, Grk6, Grm8, Grn, Grp, Grpel1, Grpel2, Grwd1, Gsdme, Gse1, Gsg1l, Gsk3a, Gsk3b, Gskip, Gspt1, Gss, Gsta4, Gstcd, Gstm1, Gstm5,
Gstm7, Gsto2, Gstp1, Gstz1, Gsx1, Gtf2a1, Gtf2a2, Gtf2b, Gtf2e1, Gtf2e2, Gtf2f1, Gtf2f2, Gtf2h1, Gtf2h2, Gtf2h3, Gtf2h4, Gtf2h5, Gtf2i, Gtf2ird1, Gtf3a, Gtf3c1, Gtf3c2, Gtf3c4, Gtf3c5, Gtf3c6,
Gtpbp1, Gtpbp10, Gtpbp2, Gtpbp3, Gtpbp6, Gtpbp8, Gucd1, Gucy1a2, Gucy1b1, Gucy1b2, Guf1, Guk1, Gxylt1, Gxylt2, Gys1, Gzf1, Gzmk, H13, H1f1, H1f2, H1f3, H1f4, H1f8, H2-M3, H2ac11,
H2ac12, H2ac13, H2ac15, H2ac18, H2ac20, H2ac21, H2ac22, H2ac23, H2ac4, H2ac6, H2ac7, H2ac8, H2aj, H2ax, H2az1, H2az2, H2bc12, H2bc18, H2bc21, H2bc22, H2bc27, H2bc3, H2bc4, H2bc7, H3-3a,
H3c1, H3c2, H4c1, H6pd, Habp4, Hacd1, Hacd2, Hacd3, Hace1, Hacl1, Hacl2, Hadh, Hadha, Hadhb, Hagh, Haghl, Hap1, Harbi1, Hars1, Hars2, Has3, Haspin, Hat1, Haus1, Haus2,
Haus3, Haus4, Haus5, Haus6, Haus8, Hax1, Hbegf, Hbp1, Hbs1l, Hc, Hccs, Hcfc1r1, Hcn3, Hcn4, Hdac1, Hdac11, Hdac4, Hdac5, Hdac6, Hdac8, Hdac9, Hddc3, Hdgf, Hdgfl3, Hdhd2,
Hdhd3, Hdlbp, Heatr1, Heatr3, Heatr5a, Heatr5b, Heatr6, Heca, Hectd2, Hectd3, Hectd4, Hecw2, Heg1, Hells, Helq, Hemgn, Hemk1, Hemk2, Hepacam2, Herc2, Herc3, Herc4, Herpud1, Herpud2, Hes1,
Hes5, Hes6, Hexa, Hexim1, Hexim2, Hfm1, Hgh1, Hgs, Hgsnat, Hhip, Hibadh, Hibch, Hic1, Hid1, Hif1an, Hikeshi, Hilpda, Hinfp, Hint1, Hint2, Hint3, Hip1, Hipk1, Hipk2, Hipk3,
Hira, Hist1h2ap, Hivep2, Hivep3, Hjurp, Hk1, Hlcs, Hlf, Hltf, Hmbox1, Hmces, Hmga1, Hmgb1, Hmgb3, Hmgb4, Hmgcl, Hmgcr, Hmgcs1, Hmgn1, Hmgn2, Hmgxb3, Hmgxb4, Hmmr, Hmox1, Hnrnpa0,
Hnrnpa2b1, Hnrnpa3, Hnrnpd, Hnrnpdl, Hnrnpf, Hnrnph1, Hnrnph2, Hnrnph3, Hnrnpk, Hnrnpl, Hnrnpll, Hnrnpm, Hnrnpr, Hnrnpu, Hnrnpul1, Hnrnpul2, Homer2, Homer3, Homez, Hook1, Hook2, Hook3, Hp1bp3, Hpca, Hpcal4,
Hpf1, Hps3, Hps4, Hps5, Hr, Hrh1, Hrh2, Hrh3, Hrob, Hs1bp3, Hs2st1, Hs3st1, Hs3st2, Hs3st3b1, Hs3st4, Hs6st1, Hs6st2, Hs6st3, Hscb, Hsd11b1, Hsd17b10, Hsd17b4, Hsd17b7, Hsd17b8, Hsd3b7,
Hsdl1, Hsdl2, Hsf1, Hsf2bp, Hsf4, Hsp90aa1, Hsp90ab1, Hsp90b1, Hspa13, Hspa14, Hspa4, Hspa4l, Hspa8, Hspa9, Hspb3, Hspb6, Hspbap1, Hspbp1, Hspd1, Hspe1, Hsph1, Htatsf1, Htr3a, Htra2, Hunk,
Hus1, Huwe1, Hycc1, Hycc2, Hyi, Hyou1, Hypk, Iars1, Iba57, Ibsp, Ibtk, Ice1, Ice2, Icmt, Id2, Id4, Idh1, Idi1, Ido1, Ids, Idua, Ier2, Ier3, Ier5, Ier5l,
Iffo1, Iffo2, Ifih1, Ifit2, Ifitm7, Ifnar1, Ifngr1, Ifrd1, Ifrd2, Ift122, Ift140, Ift172, Ift20, Ift22, Ift25, Ift38, Ift43, Ift46, Ift52, Ift54, Ift56, Ift57, Ift70a1, Ift74, Ift80,
Ift81, Ift88, Iftap, Igbp1, Igf2bp2, Igf2r, Igfbp3, Ighmbp2, Igsf10, Igsf11, Igsf8, Igsf9, Igsf9b, Ik, Ikbip, Ikbkb, Ikbkg, Ikzf4, Ikzf5, Il1rapl1, Il33, Il3ra, Il4i1, Il6ra, Il6st,
Ilf2, Ilf3, Ilk, Ilrun, Immp1l, Immp2l, Immt, Imp4, Impa1, Impact, Impdh1, Impdh2, Ina, Inafm2, Inava, Inf2, Ing1, Ing2, Ing3, Ing4, Inhba, Inip, Inka1, Inka2, Ino80,
Ino80b, Ino80c, Ino80d, Inpp1, Inpp4a, Inpp4b, Inpp5a, Inpp5b, Inpp5d, Inpp5e, Inpp5f, Inpp5k, Insig1, Insig2, Insr, Insyn1, Insyn2a, Ints1, Ints10, Ints11, Ints12, Ints13, Ints14, Ints2, Ints3,
Ints4, Ints5, Ints6l, Ints9, Invs, Ip6k1, Ip6k2, Ipmk, Ipo13, Ipo4, Ipo5, Ipo7, Ipo8, Ipo9, Iqank1, Iqcc, Iqce, Iqcg, Iqch, Iqck, Iqgap1, Iqgap3, Iqsec1, Iqsec3, Iqub,
Irak1, Irak1bp1, Irak2, Irak3, Irak4, Ireb2, Irf1, Irf2, Irf2bp1, Irf2bp2, Irf2bpl, Irf3, Irf8, Irs1, Irs2, Isca2, Iscu, Isg20l2, Islr2, Ism1, Isoc2b, Isy1, Isyna1, Itch, Itga2b,
Itgav, Itgb1, Itgb3bp, Itgb6, Itgb8, Itgbl1, Itm2b, Itpa, Itpk1, Itpkc, Itpr1, Itpr2, Itprip, Itsn1, Itsn2, Iws1, Izumo4, Jade1, Jade2, Jak1, Jak2, Jakmip1, Jakmip2, Jakmip3, Jam2,
Jam3, Jarid2, Jazf1, Jkamp, Jmjd1c, Jmjd4, Jmjd6, Jmjd8, Jmy, Josd1, Josd2, Jph3, Jph4, Jpt1, Jtb, Jun, Junb, Jup, Kalrn, Kank1, Kank4, Kansl1, Kansl1l, Kansl2, Kansl3,
Kars1, Kat14, Kat2a, Kat5, Kat6a, Kat6b, Kat7, Kat8, Katna1, Katnal1, Katnb1, Katnbl1, Katnip, Kazald1, Kbtbd11, Kbtbd12, Kbtbd2, Kbtbd3, Kbtbd4, Kbtbd6, Kbtbd7, Kbtbd8, Kcmf1, Kcna1, Kcna2,
Kcna3, Kcna4, Kcna6, Kcnab2, Kcnb1, Kcnb2, Kcnc1, Kcnc3, Kcnc4, Kcnd2, Kcnd3, Kcng3, Kcnh1, Kcnh2, Kcnh4, Kcnh7, Kcnip1, Kcnip2, Kcnip3, Kcnip4, Kcnj10, Kcnj11, Kcnj12, Kcnj3, Kcnj4,
Kcnj9, Kcnk1, Kcnk10, Kcnk3, Kcnmb4, Kcnn2, Kcnq2, Kcnq3, Kcnq5, Kcnt2, Kctd1, Kctd10, Kctd11, Kctd12, Kctd13, Kctd15, Kctd17, Kctd18, Kctd2, Kctd20, Kctd21, Kctd3, Kctd5, Kctd6, Kctd7,
Kctd8, Kctd9, Kdelr2, Kdelr3, Kdg4, Kdm1a, Kdm2b, Kdm3a, Kdm3b, Kdm4a, Kdm4c, Kdm4d, Kdm5a, Kdm5b, Kdm5c, Kdm6a, Kdm6b, Kdm7a, Kdm8, Kdsr, Keap1, Khdc4, Khdrbs1, Khdrbs2, Khdrbs3,
Khk, Khnyn, Kiaa0100, Kiaa0895, Kiaa1522, Kif11, Kif13a, Kif13b, Kif16b, Kif17, Kif18a, Kif18b, Kif1a, Kif1b, Kif20a, Kif20b, Kif21b, Kif23, Kif24, Kif26a, Kif26b, Kif2a, Kif2c, Kif3b, Kif3c,
Kif4, Kif5b, Kif5c, Kif6, Kif7, Kif9, Kifap3, Kifc1, Kifc2, Kifc3, Kifc5b, Kin, Kirrel1, Kirrel2, Kirrel3, Kiss1r, Kit, Kiz, Klc1, Klc2, Klc4, Klf10, Klf11, Klf13, Klf15,
Klf16, Klf2, Klf4, Klf5, Klf7, Klhdc10, Klhdc2, Klhdc3, Klhdc4, Klhdc8a, Klhdc8b, Klhl10, Klhl11, Klhl12, Klhl15, Klhl18, Klhl2, Klhl20, Klhl22, Klhl24, Klhl26, Klhl28, Klhl29, Klhl3, Klhl32,
Klhl35, Klhl36, Klhl38, Klhl5, Klhl7, Klhl8, Klhl9, Kmt2a, Kmt2b, Kmt2d, Kmt2e, Kmt5a, Kmt5b, Kmt5c, Knl1, Knop1, Kntc1, Kpna1, Kpna2, Kpna3, Kpna4, Kpna6, Kpnb1, Kptn, Krabd3,
Kras, Krcc1, Kremen1, Kri1, Krit1, Krr1, Krt77, Krtap28-13, Krtap4-7, Krtcap2, Ksr2, Kti12, Ktn1, Kxd1, Kyat1, L1cam, L2hgdh, L3hypdh, L3mbtl1, L3mbtl2, L3mbtl3, Lacc1, Lactb, Lactb2, Lag3,
Lamb1, Lamb3, Lamc1, Lamp1, Lamtor1, Lamtor2, Lamtor4, Lancl1, Lancl2, Lap3, Large1, Large2, Larp1b, Larp4b, Larp7, Lars1, Lars2, Las1l, Lasp1, Lats1, Lats2, Lbh, Lbhd1, Lbr, Lca5,
Lca5l, Lck, Lcmt1, Lcmt2, Lcor, Lcorl, Lcp2, Ldah, Ldb1, Ldb2, Ldha, Ldlr, Ldlrad3, Ldlrad4, Lekr1, Lemd1, Lemd3, Leng8, Leng9, Leo1, Leprot, Leprotl1, Letm1, Letm2, Letmd1,
Lfng, Lgals3, Lgals3bp, Lgalsl, Lgi1, Lgi2, Lgr4, Lgr5, Lhfpl2, Lhfpl3, Lhfpl4, Lhfpl6, Lhpp, Lhx8, Lias, Liat1, Lig1, Lig3, Lig4, Lima1, Limch1, Limd2, Limk1, Limk2, Lims1,
Lin37, Lin54, Lin7b, Lin9, Lingo1, Lingo2, Lingo3, Lins1, Lipt1, Litaf, Lix1, Lix1l, Llgl1, Llph, Lman1, Lman2, Lman2l, Lmbr1, Lmbr1l, Lmbrd1, Lmf1, Lmf2, Lmln, Lmna, Lmnb1,
Lmnb2, Lmo1, Lmo2, Lmo3, Lmo4, Lmo7, Lmod3, Lmtk2, Lmtk3, Lnpk, Lnx2, Lonp1, Lonp2, Lonrf2, Loxl1, Lpcat3, Lpgat1, Lpin1, Lpin2, Lpin3, Lpp, Lratd1, Lrba, Lrch1, Lrch3,
Lrch4, Lrfn2, Lrfn3, Lrfn4, Lrguk, Lrif1, Lrig1, Lrig2, Lrig3, Lrp1, Lrp10, Lrp12, Lrp1b, Lrp3, Lrp6, Lrp8, Lrpap1, Lrpprc, Lrr1, Lrrc1, Lrrc14, Lrrc20, Lrrc24, Lrrc26, Lrrc27,
Lrrc3, Lrrc4, Lrrc40, Lrrc41, Lrrc42, Lrrc45, Lrrc46, Lrrc47, Lrrc49, Lrrc4b, Lrrc51, Lrrc57, Lrrc58, Lrrc59, Lrrc7, Lrrc73, Lrrc75a, Lrrc8a, Lrrc8b, Lrrc8c, Lrrcc1, Lrrfip1, Lrriq1, Lrriq3, Lrrn1,
Lrrn2, Lrrn3, Lrrtm2, Lrrtm3, Lrtm2, Lrwd1, Lsamp, Lsg1, Lsm1, Lsm10, Lsm11, Lsm12, Lsm14a, Lsm14b, Lsm2, Lsm3, Lsm4, Lsm5, Lsm6, Lsm7, Lsm8, Lsr, Lss, Lta4h, Ltbp1,
LTO1, Luc7l, Luc7l2, Luc7l3, Lurap1, Luzp1, Luzp2, Ly6h, Ly96, Lyar, Lypla1, Lypla2, Lyplal1, Lyrm1, Lyrm2, Lyrm4, Lyrm7, Lyrm9, Lyset, Lysmd1, Lysmd3, Lysmd4, Lyst, Lyzl4, Lzic,
Lztfl1, Lztr1, Lzts2, M6pr, Macf1, Macir, Maco1, Macrod1, Macrod2, Macroh2a1, Mad1l1, Mad2l1, Mad2l1bp, Madd, Maea, Maf, Maf1, Mafa, Mafb, Maff, Mafg, Mafk, Mageb3, Maged1, Maged2,
Mageh1, Magel2, Magi1, Magi2, Magi3, Magoh, Maip1, Mak, Mak16, Malsu1, Malt1, Mamdc4, Maml3, Man1a, Man1a2, Man1b1, Man2a2, Man2b1, Man2b2, Man2c1, Manbal, Maneal, Manf, Maoa, Map10,
Map1a, Map1b, Map1lc3a, Map1lc3b, Map2, Map2k1, Map2k2, Map2k3, Map2k4, Map2k5, Map2k6, Map2k7, Map3k1, Map3k10, Map3k11, Map3k12, Map3k2, Map3k3, Map3k4, Map3k7, Map3k9, Map4, Map4k1, Map4k2, Map4k4,
Map4k5, Map6, Map6d1, Map7, Map7d1, Map9, Mapda, Mapk1, Mapk10, Mapk14, Mapk1ip1l, Mapk3, Mapk4, Mapk6, Mapk7, Mapk8ip1, Mapk8ip3, Mapk9, Mapkap1, Mapkapk5, Mapkbp1, Mapre2, Mapre3, Mapt, Marchf1,
Marchf10, Marchf11, Marchf3, Marchf4, Marchf5, Marchf6, Marchf7, Marchf8, Marchf9, Marcks, Marf1, Mark1, Mark2, Mark4, Mars1, Mars2, Maskbp3, Mast1, Mast2, Mast3, Mast4, Mat2a, Mat2b, Matk, Max,
Mbd2, Mbd3, Mbd4, Mbd5, Mbd6, Mblac2, Mbnl1, Mbnl2, Mboat2, Mboat7, Mbtd1, Mbtps1, Mbtps2, Mcat, Mccc1, Mcee, Mcf2l, Mcfd2, Mcl1, Mcm10, Mcm2, Mcm3ap, Mcm4, Mcm6, Mcm7,
Mcm8, Mcmbp, Mcoln1, Mcph1, Mcrip1, Mcrip2, Mcts1, Mcts2, Mcub, Mcur1, Mdc1, Mdfic, Mdga1, Mdga2, Mdh1b, Mdh2, Mdm2, Mdm4, Mdp1, Me1, Me2, Mea1, Meaf6, Meak7, Mecp2,
Mecr, Med1, Med11, Med12l, Med13, Med14, Med15, Med16, Med17, Med18, Med19, Med20, Med21, Med24, Med26, Med27, Med28, Med29, Med4, Med6, Med7, Med8, Med9, Mef2a, Mef2c,
Mef2d, Megf11, Megf8, Megf9, Meig1, Meis1, Meis2, Meis3, Memo1, Men1, Mepce, Mesd, Mest, Metap1, Metap1d, Metap2, Metrn, Metrnl, Mettl1, Mettl13, Mettl14, Mettl15, Mettl16, Mettl17, Mettl18,
Mettl2, Mettl22, Mettl23, Mettl24, Mettl25, Mettl25b, Mettl26, Mettl28, Mettl4, Mettl5, Mettl6, Mettl8, Mettl9, Mex3a, Mex3b, Mex3c, Mex3d, Mfap1a, Mfap1b, Mfap3, Mfap3l, Mff, Mfge8, Mfhas1, Mfn1,
Mfn2, Mfsd1, Mfsd11, Mfsd12, Mfsd2a, Mfsd6, Mfsd8, Mga, Mgat2, Mgat3, Mgat4b, Mgat4c, Mgat5, Mgat5b, Mgll, Mgme1, Mgst3, Mia2, Mia3, Mib1, Mib2, Mical2, Micall1, Micos10, Micos13,
Micu1, Micu2, Mid1ip1, Mideas, Midn, Mief1, Mien1, Mier1, Mier2, Mier3, Mif, Mif4gd, Miga1, Miga2, Miip, Mims1, Mims2, Mindy1, Mindy2, Mindy4, Mink1, Minpp1, Mipep, Mipol1, Mis12,
Mis18a, Mis18bp1, Mitd1, Mitf, Mix23, Mkks, Mkln1, Mknk1, Mknk2, Mkrn3, Mks1, Mlc1, Mlec, Mlf2, Mlh1, Mlh3, Mlip, Mllt1, Mllt10, Mllt11, Mllt3, Mlst8, Mlx, Mlxip, Mlycd,
Mmaa, Mmachc, Mmadhc, Mmd, Mmd2, Mme, Mmgt2, Mmp14, Mmp16, Mmp17, Mmp23, Mms19, Mms22l, Mn1, Mnd1, Mns1, Mnt, Moap1, Mob1a, Mob1b, Mob2, Mob3a, Mob4, Mocs1, Mocs2,
Mogat1, Mogs, Mok, Mon1a, Mon1b, Mon2, Morc2a, Morc3, Morc4, Morf4l1, Morf4l2, Morn1, Morn2, Morn4, Mosmo, Mospd2, Mospd3, Mpc1, Mpc2, Mpdu1, Mpdz, Mpg, Mphosph10, Mphosph6, Mphosph8,
Mphosph9, Mpi, Mplkip, Mpnd, Mpp2, Mpp3, Mprip, Mpst, Mpv17, Mpv17l, Mpv17l2, Mpz, Mpzl1, Mpzl3, Mre11a, Mrfap1, Mrgbp, Mri1, Mrm1, Mrm2, Mrm3, Mro, Mroh5, Mroh7, Mrpl1,
Mrpl10, Mrpl11, Mrpl12, Mrpl13, Mrpl14, Mrpl15, Mrpl16, Mrpl17, Mrpl18, Mrpl19, Mrpl2, Mrpl20, Mrpl21, Mrpl22, Mrpl23, Mrpl24, Mrpl27, Mrpl28, Mrpl3, Mrpl30, Mrpl32, Mrpl34, Mrpl35, Mrpl37, Mrpl38,
Mrpl39, Mrpl4, Mrpl40, Mrpl41, Mrpl43, Mrpl44, Mrpl45, Mrpl46, Mrpl48, Mrpl49, Mrpl50, Mrpl51, Mrpl52, Mrpl53, Mrpl54, Mrpl55, Mrpl57, Mrpl58, Mrpl9, Mrps10, Mrps11, Mrps12, Mrps14, Mrps16, Mrps17,
Mrps18a, Mrps18b, Mrps18c, Mrps2, Mrps22, Mrps23, Mrps24, Mrps25, Mrps26, Mrps27, Mrps28, Mrps30, Mrps31, Mrps33, Mrps34, Mrps35, Mrps5, Mrps6, Mrps7, Mrps9, Mrrf, Mrs2, Mrtfa, Mrtfb, Mrto4,
Msantd1, Msantd2, Msh3, Msh6, Msi1, Msi2, Msl1, Msl2, Msmo1, Msrb3, Msto1, Mt1, Mt2, Mt3, Mta2, Mtarc2, Mtbp, Mtch1, Mtch2, Mtcl1, Mtcl2, Mtcl3, Mtcp1, Mtdh, Mterf2,
Mterf3, Mterf4, Mtf1, Mtf2, Mtfmt, Mtfr2, Mtg1, Mtg2, Mthfd1, Mthfd1l, Mthfd2, Mthfd2l, Mthfr, Mthfsd, Mtif3, Mtln, Mtmr1, Mtmr10, Mtmr12, Mtmr14, Mtmr2, Mtmr3, Mtmr4, Mtmr6, Mtmr7,
Mtmr9, Mtnap1, Mtnd4, Mtnd4l, Mtnr1a, Mto1, Mtpap, Mtpn, Mtr, Mtres1, Mtrex, Mtrf1l, Mtrr, Mtss1, Mtss2, Mttp, Mtus1, Mtx1, Mtx2, Mtx3, Mul1, Mus81, Mutyh, Mvb12a, Mvb12b,
Mvd, Mxd3, Mxd4, Mxi1, Mxra7, Myadml2, Myb, Mybbp1a, Mybl2, Myc, Mycbp, Mycbp2, Mycl, Mycn, Myd88, Mydgf, Myef2, Myg1, Myh10, Myh14, Myh7, Myl12a, Myl12b, Myl4, Myl6,
Mylip, Mylk, Mymk, Mynn, Myo10, Myo18a, Myo19, Myo1d, Myo1h, Myo5a, Myo5b, Myo6, Myo9a, Myo9b, Myorg, Mypop, Myrip, Mysm1, Myt1, Myt1l, Mzf1, Mzt1, Mzt2, N4bp1, N4bp2,
N4bp2l2, N4bp3, Naa10, Naa12, Naa15, Naa16, Naa20, Naa25, Naa30, Naa35, Naa38, Naa40, Naa50, Naa60, Nab1, Nab2, Nabp1, Nabp2, Nacad, Nacc2, Nadk, Nadk2, Nadsyn1, Nae1, Naf1,
Naga, Nagk, Naglu, Nagpa, Nalf2, Nampt, Nanp, Nap1l1, Nap1l2, Nap1l3, Nap1l5, Napb, Napepld, Napg, Narf, Nars2, Nasp, Nat10, Nat8f1, Nat9, Natd1, Nav1, Nav2, Nav3, Naxd,
Naxe, Nbas, Nbdy, Nbea, Nbeal1, Nbl1, Nbr1, Ncald, Ncam1, Ncam2, Ncan, Ncapd2, Ncapg2, Ncaph, Ncaph2, Ncbp1, Ncbp2, Ncbp2as2, Ncbp3, Nceh1, Nck1, Nck2, Nckap1, Nckap5, Nckap5l,
Nckipsd, Ncln, Ncoa1, Ncoa2, Ncoa4, Ncoa5, Ncoa6, Ncor2, Ncs1, Ncstn, Ndc1, Ndc80, Ndel1, Ndor1, Ndrg1, Ndrg2, Ndrg3, Ndrg4, Ndst3, Ndufa1, Ndufa10, Ndufa12, Ndufa13, Ndufa2, Ndufa3,
Ndufa5, Ndufa6, Ndufa7, Ndufa9, Ndufab1, Ndufaf1, Ndufaf2, Ndufaf3, Ndufaf4, Ndufaf5, Ndufaf7, Ndufaf8, Ndufb10, Ndufb11, Ndufb2, Ndufb3, Ndufb4, Ndufb6, Ndufb7, Ndufb8, Ndufb9, Ndufc1, Ndufc2, Ndufs1, Ndufs2,
Ndufs3, Ndufs4, Ndufs5, Ndufs6, Ndufs7, Ndufs8, Ndufv1, Ndufv2, Neb, Nebl, Necab2, Necap1, Necap2, Nectin1, Nectin3, Nedd4, Nedd8, Nedd9, Nefm, Negr1, Neil1, Nek1, Nek11, Nek2, Nek4,
Nek7, Nek9, Nelfa, Nelfb, Nelfe, Nell1, Nemp1, Nemp2, Nes, Neurl1a, Neurl1b, Neurl2, Neurl4, Neurod2, Neurod6, Nexmif, Nf1, Nf2, Nfasc, Nfat5, Nfatc2, Nfatc2ip, Nfatc3, Nfe2l1, Nfia,
Nfib, Nfic, Nfix, Nfkb1, Nfkbia, Nfkbib, Nfkbid, Nfkbie, Nfkbiz, Nfrkb, Nfs1, Nfu1, Nfx1, Nfxl1, Nfya, Nfyb, Nfyc, Ngdn, Nherf1, Nhlrc3, Nhp2, Nhsl1, Nhsl2, Nicol1, Nif3l1,
Nifk, Nim1k, Ninj1, Ninl, Nip7, Nipa2, Nipbl, Nipsnap1, Nipsnap2, Nipsnap3b, Nisch, Nit1, Nit2, Nkain4, Nkapd1, Nkiras1, Nkiras2, Nkrf, Nktr, Nle1, Nlgn1, Nlgn2, Nlk, Nln, Nmbr,
Nme1, Nme2, Nme3, Nme4, Nme5, Nme7, Nmnat1, Nmnat2, Nmnat3, Nmt1, Nmt2, Nnat, Nnt, Noa1, Noazfp, Nob1, Noc2l, Noc3l, Noc4l, Nod1, Nol11, Nol12, Nol4, Nol4l, Nol6,
Nol8, Nol9, Nomo1, Nono, Nop10, Nop14, Nop2, Nop53, Nop58, Nop9, Nopchap1, Nos1, Nos1ap, Notch3, Notch4, Nova1, Noxo1, Npas2, Npas4, Npat, Npc1, Npcd, Npdc1, Nphp1, Nphp4,
Nphs1, Nploc4, Npm1, Nppc, Nprl2, Nprl3, Npsr1, Nptn, Nptx1, Nptxr, Npvf, Npy1r, Nr1d1, Nr1h2, Nr1h3, Nr2c2, Nr2e1, Nr2f6, Nr3c2, Nr4a1, Nr4a2, Nr4a3, Nr6a1, Nradd, Nras,
Nrbf2, Nrcam, Nrdc, Nrep, Nrf1, Nrg4, Nrip1, Nrip3, Nrm, Nrn1l, Nrp1, Nrp2, Nrxn1, Nrxn2, Nrxn3, Nsa2, Nsd3, Nsdhl, Nsf, Nsfl1c, Nsg1, Nsg2, Nsl1, Nsmce1, Nsmce2,
Nsmce3, Nsmce4a, Nsmf, Nsrp1, Nsun2, Nsun3, Nsun4, Nsun5, Nsun6, Nsun7, Nt5c, Nt5c1b, Nt5c2, Nt5c3b, Nt5dc3, Nt5e, Nt5m, Ntan1, Ntaq1, Nthl1, Ntm, Ntmt2, Ntn1, Ntn3, Ntng1,
Ntng2, Ntpcr, Ntrk2, Ntrk3, Ntsr1, Ntsr2, Nuak1, Nuak2, Nub1, Nubp1, Nubp2, Nucb1, Nucb2, Nudc, Nudcd2, Nudcd3, Nudt1, Nudt13, Nudt16, Nudt16l1, Nudt17, Nudt18, Nudt19, Nudt2, Nudt21,
Nudt3, Nudt4, Nudt5, Nudt6, Nudt8, Nudt9, Nuf2, Nufip2, Numb, Numbl, Nup107, Nup133, Nup153, Nup188, Nup205, Nup210, Nup214, Nup35, Nup42, Nup43, Nup50, Nup54, Nup58, Nup85, Nup88,
Nup93, Nus1, Nutf2, Nvl, Nwd1, Nwd2, Nxf1, Nxn, Nxpe3, Nxt1, Nyap1, Nyap2, Oaf, Oard1, Oat, Oaz1, Oaz2, Ocel1, Ociad1, Ociad2, Ocln, Ocrl, Odad3, Odad4, Odc1,
Odf2, Odr4, Ofd1, Oga, Ogdh, Ogdhl, Ogfod1, Ogfod2, Ogfr, Ogg1, Ogt, Ola1, Olfm1, Olfml2b, Olfml3, Oma1, Opa1, Opa3, Opcml, Ophn1, Opn3, Oprd1, Optc, Optn, Or10d3,
Or10j27, Or10p22, Or2w3b, Or6c211, Orai1, Orai3, Orc1, Orc2, Orc3, Orc4, Orc5, Orc6, Ormdl1, Ormdl2, Ormdl3, Os9, Osbp, Osbpl10, Osbpl1a, Osbpl2, Osbpl3, Osbpl5, Osbpl7, Osbpl8, Osbpl9,
Oscp1, Oser1, Osgep, Osgepl1, Osgin2, Ost4, Ostc, Ostm1, Otub1, Otud1, Otud3, Otud4, Otud5, Otud6b, Otulin, Otulinl, Otx1, Oxct1, Oxld1, Oxnad1, Oxr1, Oxsm, Oxsr1, P2rx4, P2ry1,
P3h1, P4ha1, P4ha2, P4hb, P4htm, Pa2g4, Pabir1, Pabir2, Pabpc1, Pabpc4, Pabpn1, Pacc1, Pacrg, Pacrgl, Pacs1, Pacs2, Pacsin1, Pacsin2, Pacsin3, Paf1, Pafah1b1, Pafah1b2, Pafah1b3, Pafah2, Pag1,
Pagr1a, Pagr1b, Paics, Paip1, Paip2, Pak1, Pak1ip1, Pak3, Pak4, Pak6, Palb2, Pald1, Palld, Palm, Palm3, Pals1, Pals2, Pam, Pamr1, Pan2, Pan3, Pank2, Pank3, Panx1, Paox,
Papola, Papss1, Paqr3, Paqr4, Paqr7, Paqr8, Pard3, Pard3b, Pard6g, Parg, Park7, Parl, Parm1, Parn, Parp11, Parp2, Parp3, Parp6, Parvb, Pask, Patj, Patl1, Patz1, Pax6, Paxbp1,
Paxip1, Paxx, Pbdc1, Pbk, Pbld1, Pbld2, Pbrm1, Pbx1, Pbx2, Pbx3, Pbx4, Pcbp1, Pcbp2, Pcbp3, Pcbp4, Pcca, Pccb, Pcdh10, Pcdh11x, Pcdh17, Pcdh18, Pcdh7, Pcdh8, Pcdh9, Pcdhgc3,
Pcdhgc4, Pcdhgc5, Pced1b, Pcf11, Pcgf1, Pcgf2, Pcgf3, Pcid2, Pcif1, Pck2, Pcm1, Pcmt1, Pcmtd1, Pcmtd2, Pcna, Pcnp, Pcnx1, Pcnx2, Pcnx3, Pcnx4, Pcp4, Pcsk2, Pcsk4, Pcsk5, Pcsk7,
Pcx, Pcyox1, Pcyox1l, Pcyt1a, Pcyt1b, Pcyt2, Pdap1, Pdcd10, Pdcd2, Pdcd2l, Pdcd4, Pdcd5, Pdcd6ip, Pdcd7, Pdcl3, Pde10a, Pde12, Pde1a, Pde1b, Pde2a, Pde4a, Pde4b, Pde4d, Pde4dip, Pde5a,
Pde6d, Pde7a, Pde7b, Pde8a, Pde8b, Pde9a, Pdf, Pdgfa, Pdgfb, Pdgfc, Pdgfra, Pdha1, Pdhx, Pdia3, Pdia5, Pdik1l, Pdk1, Pdk2, Pdk3, Pdk4, Pdlim5, Pdp1, Pdp2, Pdpk1, Pdpr,
Pdrg1, Pds5a, Pds5b, Pdss1, Pdss2, Pdxdc1, Pdxk, Pdzd2, Pdzd8, Pdzrn3, Pdzrn4, Pea15a, Peak1, Pecr, Peg3, Peli1, Pelo, Pelp1, Pemt, Pepd, Per1, Per2, Per3, Perp, Pes1,
Pet117, Pex1, Pex11b, Pex12, Pex13, Pex14, Pex16, Pex26, Pex3, Pex5, Pex5l, Pex6, Pex7, Pfas, Pfdn1, Pfdn2, Pfdn5, Pfdn6, Pfkfb2, Pfkfb3, Pfkfb4, Pfkm, Pfkp, Pfn2, Pfn3,
Pfn4, Pgam1, Pgam5, Pgap1, Pgap2, Pgap3, Pgap4, Pgap6, Pgbd5, Pgd, Pgls, Pgm2l1, Pgm3, Pgp, Pgpep1l, Pgrmc2, Pgs1, Phactr1, Phactr3, Phactr4, Phax, Phb1, Phb2, Phc2, Phc3,
Pheta2, Phf1, Phf12, Phf13, Phf14, Phf19, Phf20, Phf20l1, Phf21a, Phf21b, Phf23, Phf24, Phf3, Phf6, Phf7, Phf8, Phip, Phka1, Phkb, Phkg2, Phlda3, Phldb1, Phldb2, Phlpp1, Phospho1,
Phospho2, Phpt1, Phrf1, Phtf2, Phyhipl, Phykpl, Pi4k2a, Pi4ka, Pi4kb, Pianp, Pias1, Pias2, Picalm, Pick1, Pid1, Pierce2, Piezo1, Piga, Pigb, Pigc, Pigf, Pigg, Pigh, Pigk, Pigm,
Pigo, Pigp, Pigq, Pigt, Pigu, Pigv, Pigw, Pigx, Pigz, Pih1d1, Pih1d2, Pik3c2a, Pik3c3, Pik3ca, Pik3cb, Pik3cd, Pik3ip1, Pik3r1, Pik3r2, Pik3r3, Pik3r4, Pikfyve, Pin1, Pin4, Pink1,
Pinlyp, Pinx1, Pip4k2a, Pip4k2b, Pip4k2c, Pip4p1, Pip5k1a, Pip5k1b, Pip5k1c, Pip5kl1, Pipox, Pisd, Pithd1, Pitpna, Pitpnb, Pitpnc1, Pitpnm1, Pitpnm2, Pitrm1, Piwil4, Pja1, Pjvk, Pkd2, Pkd2l2, Pkdcc,
Pkia, Pkig, Pkm, Pkmyt1, Pkn1, Pkn2, Pkn3, Pkp4, Pla2g12a, Pla2g15, Pla2g2c, Pla2g6, Plaa, Plaat5, Plag1, Plagl1, Plagl2, Plbd2, Plcb1, Plcb2, Plcb3, Plcb4, Plcd1, Plcd4, Plcg1,
Plch1, Plcl1, Plcl2, Plcxd2, Pld2, Pld3, Plekha1, Plekha3, Plekha4, Plekhf2, Plekhg2, Plekhg5, Plekhj1, Plekhm1, Plekhm3, Plekho1, Plekho2, Plgrkt, Plk1, Plk2, Plk3, Plod3, Plpbp, Plpp1, Plpp3,
Plpp6, Plpp7, Plppr1, Plppr2, Plppr3, Pls3, Plscr3, Pltp, Plxdc1, Plxdc2, Plxna2, Plxna3, Plxna4, Plxnb1, Plxnd1, Pm20d2, Pmaip1, Pmel, Pmepa1, Pmf1, Pmm2, Pmpca, Pmpcb, Pms1, Pnkd,
Pnkp, Pnma1, Pnma8a, Pnma8b, Pno1, Pnp, Pnpla2, Pnpla6, Pnpla7, Pnpla8, Pnpo, Pnrc1, Poc1a, Poc5, Podn, Podxl, Podxl2, Pofut1, Pofut2, Pofut4, Pogk, Poglut1, Poglut2, Pogz, Pola1,
Pola2, Pold1, Pold2, Pold3, Pold4, Poldip2, Poldip3, Pole, Pole3, Pole4, Polg, Polh, Poli, Polk, Poll, Polm, Poln, Polq, Polr1a, Polr1b, Polr1c, Polr1d, Polr1e, Polr1f, Polr1g,
Polr1h, Polr1has, Polr2a, Polr2b, Polr2c, Polr2d, Polr2e, Polr2f, Polr2h, Polr2i, Polr2j, Polr2k, Polr2l, Polr2m, Polr3a, Polr3c, Polr3d, Polr3e, Polr3f, Polr3g, Polr3gl, Polr3h, Polr3k, Polrmt, Pomgnt2,
Pomk, Pomp, Pomt1, Pop1, Pop4, Pop5, Pop7, Popdc2, Por, Pot1a, Pou2f1, Pou3f2, Pou3f3, Pou6f1, Ppa1, Ppa2, Ppan, Ppard, Ppargc1a, Ppat, Ppcdc, Ppcs, Ppdpf, Ppfia1, Ppfia2,
Ppfia3, Ppfibp1, Pphln1, Ppib, Ppid, Ppie, Ppif, Ppig, Ppih, Ppil1, Ppil2, Ppil3, Ppil4, Ppil6, Ppip5k1, Ppm1a, Ppm1b, Ppm1d, Ppm1e, Ppm1g, Ppm1h, Ppm1l, Ppme1, Ppp1ca, Ppp1cb,
Ppp1cc, Ppp1r10, Ppp1r11, Ppp1r12a, Ppp1r12b, Ppp1r12c, Ppp1r13b, Ppp1r13l, Ppp1r14b, Ppp1r15a, Ppp1r15b, Ppp1r16a, Ppp1r16b, Ppp1r18, Ppp1r1a, Ppp1r1b, Ppp1r2, Ppp1r21, Ppp1r26, Ppp1r35, Ppp1r3c, Ppp1r3d, Ppp1r3e, Ppp1r3f, Ppp1r7,
Ppp1r8, Ppp1r9a, Ppp1r9b, Ppp2ca, Ppp2cb, Ppp2r2b, Ppp2r3a, Ppp2r3c, Ppp2r3d, Ppp2r5a, Ppp2r5b, Ppp2r5c, Ppp2r5d, Ppp2r5e, Ppp3ca, Ppp3cb, Ppp3cc, Ppp3r1, Ppp4c, Ppp4r1, Ppp4r2, Ppp4r3a, Ppp4r3b, Ppp4r4, Ppp6c,
Ppp6r1, Ppp6r3, Pprc1, Ppt1, Pqbp1, Pradc1, Praf2, Pramel12, Prc1, Prcc, Prcd, Prcp, Prdm1, Prdm11, Prdm2, Prdm8, Prdm9, Prdx2, Prdx6, Preb, Prelid3a, Prelid3b, Prep, Prepl, Prex1,
Prickle2, Prickle4, Prim1, Prima1, Primpol, Prkaa1, Prkaa2, Prkab1, Prkab2, Prkaca, Prkacb, Prkag1, Prkag2, Prkar1a, Prkar1b, Prkar2b, Prkca, Prkce, Prkcg, Prkci, Prkcq, Prkcsh, Prkcz, Prkd3, Prkdc,
Prkn, Prkrip1, Prkx, Prmt2, Prmt3, Prmt5, Prmt6, Prmt7, Prmt8, Prmt9, Prn, Prnp, Prorp, Proser1, Proser3, Prox1, Prpf18, Prpf19, Prpf3, Prpf31, Prpf38a, Prpf38b, Prpf39, Prpf4, Prpf40a,
Prpf4b, Prpf6, Prpf8, Prps1l3, Prps2, Prpsap1, Prpsap2, Prr11, Prr12, Prr13, Prr14, Prr14l, Prr16, Prr18, Prr3, Prr36, Prr7, Prrc1, Prrc2a, Prrc2b, Prrc2c, Prrt2, Prrt3, Prrt4, Prss36,
Prtn3, Prune1, Prxl2a, Prxl2b, Prxl2c, Psap, Psat1, Psd3, Psen1, Psen2, Psenen, Psip1, Psma1, Psma2, Psma3, Psma4, Psma5, Psma6, Psma7, Psmb2, Psmb3, Psmb6, Psmb7, Psmb9, Psmc1,
Psmc2, Psmc3, Psmc3ip, Psmc4, Psmc5, Psmc6, Psmd1, Psmd10, Psmd11, Psmd12, Psmd13, Psmd14, Psmd2, Psmd3, Psmd4, Psmd5, Psmd6, Psmd7, Psmd8, Psmd9, Psme1, Psme2, Psme3, Psme3ip1, Psme4,
Psmg1, Psmg2, Psmg3, Psph, Psrc1, Pstk, Ptbp1, Ptbp2, Ptcd1, Ptcd2, Ptcd3, Ptch1, Ptdss2, Pten, Ptgds, Ptger1, Ptges2, Ptges3, Ptges3l, Ptgfrn, Ptgr3, Ptk2, Ptma, Ptms, Ptov1,
Ptp4a1, Ptp4a2, Ptp4a3, Ptpa, Ptpdc1, Ptpn1, Ptpn11, Ptpn12, Ptpn2, Ptpn21, Ptpn4, Ptpn9, Ptpra, Ptprd, Ptpre, Ptprf, Ptprk, Ptprm, Ptprn, Ptprn2, Ptprr, Ptprs, Ptprt, Ptpru, Ptprz1,
Ptrh1, Ptrh2, Pts, Pttg1, Pttg1ip, Puf60, Pum1, Pum2, Pum3, Pura, Purb, Purg, Pus1, Pus10, Pus3, Pus7, Pusl1, Pvr, Pwp1, Pwp2, Pwwp2a, Pwwp2b, Pwwp3a, Pxdn, Pxk,
Pxmp2, Pxmp4, Pxn, Pxylp1, Pycr1, Pycr2, Pygb, Pygo2, Pym1, Pyroxd1, Pyurf, Qars1, Qdpr, Qki, Qpctl, Qrich1, Qrsl1, Qser1, Qtgal, Qtman, Qtrt1, Qtrt2, R3hcc1, R3hcc1l, R3hdm1,
R3hdm2, R3hdm4, Rab10, Rab11a, Rab11b, Rab11fip2, Rab11fip3, Rab11fip4, Rab11fip5, Rab12, Rab13, Rab14, Rab18, Rab1a, Rab1b, Rab21, Rab22a, Rab23, Rab26, Rab28, Rab29, Rab2b, Rab30, Rab33a, Rab33b,
Rab34, Rab35, Rab36, Rab39b, Rab3a, Rab3b, Rab3c, Rab3gap2, Rab3ip, Rab40b, Rab40c, Rab5a, Rab5b, Rab5c, Rab5if, Rab6a, Rab6b, Rab7, Rab8a, Rab8b, Rabac1, Rabep2, Rabgap1, Rabgap1l, Rabgef1,
Rabggta, Rabggtb, Rabif, Rabl2, Rabl3, Rabl6, Rac1, Racgap1, Rack1, Rad1, Rad17, Rad18, Rad21, Rad23a, Rad23b, Rad51, Rad51ap1, Rad51b, Rad51c, Rad51d, Rad52, Rad54b, Rad54l2, Rad9b, Radil
